Cell type: Fibroblast, Bronchiole
Species: Homo sapiens
Database: CellMarker 2.0
Cell Ontology: CL:0000057
Papers: Fibroblasts positive for meflin have anti-fibrotic properties in pulmonary fibrosis. The European respiratory journal 2021 (PMID 34049947)
Tissue: Bronchiole
Condition: normal

Marker genes (1):
- CC2512: experiment (PMID 34049947)
